Organism: Mus musculus
Source: Alliance of Genome Resources curated wild-type expression
Aspect: anatomical structure

Genes expressed here (1):
- Krt14 (keratin 14): (TS22, immunohistochemistry) PMID:24075906

Structure: epidermis intermediate layer
Identifier: EMAPA:38200
Parent terms: part of epidermis
